Organism: Homo sapiens
Source: miEAA, GO Annotations indirect mature

microRNAs (28):
hsa-miR-92b-3p, hsa-miR-26b-5p, hsa-miR-18a-3p, hsa-miR-4290, hsa-miR-6806-5p, hsa-miR-7113-3p, hsa-miR-938, hsa-miR-1277-5p, hsa-miR-6752-3p, hsa-miR-6891-3p, hsa-miR-6083, hsa-miR-452-3p, hsa-miR-6886-3p, hsa-miR-190a-3p, hsa-miR-4747-3p, hsa-miR-488-5p, hsa-miR-218-5p, hsa-miR-32-5p, hsa-miR-7106-3p, hsa-miR-423-5p, hsa-miR-6734-3p, hsa-miR-21-5p, hsa-miR-6072, hsa-miR-5011-5p, hsa-miR-642a-5p,
hsa-miR-1-3p, hsa-miR-335-5p, hsa-miR-92a-3p

microRNA set: negative regulation of cellular response to vascular endothelial growth factor stimulus (GO:1902548)
